Organism: Homo sapiens
Source: Enrichr library Rare Diseases AutoRIF ARCHS4 Predictions
Set type: genes associated with a disease
Resource: https://amp.pharm.mssm.edu/geneshot/

Genes (200):
TMEM259, PROC, ANAPC2, ARHGEF10L, KLF13, SERPINF2, TNFAIP2, F2, SLC15A3, HPX, CLPTM1, ISY1-RAB43, GAA, TPCN1, TGOLN2, NFKB2, SIGLEC1, SLC2A2, ITIH4, DPYS, MAN2B1, ANGPTL3, CFB, SLC66A2, TRAF1,
GRN, CTSZ, CCR5, SOCS3, PPP6R2, UGT1A4, APOC1, ABR, ADH6, MTND4P20, UPF1, SPHK1, F9, GAK, SLCO1B1, HGFAC, APOC4-APOC2, ARL8A, MAPKAPK2, PPP1R9B, MAT1A, SLC22A1, UROC1, TAOK2, CFHR3,
TNFRSF14, ORM1, CYP2C8, AGT, ADH1A, ARG1, HSD17B6, WBP2, TICAM1, GNAI2, ZC3H12A, EHD1, IL1RN, TRIM25, APOH, MSC, PPP3R1, KNG1, MYO9B, SELENOP, MMP19, ELL, CPB2, RELB, XXBAC-BPG116M5.17,
GPR84, RAB35, NINJ1, CLASRP, ICAM1, SLAMF7, RP5-966M1.6, PLEKHM2, TRIP10, ASGR2, TOM1, ADORA2A, H6PD, SDF4, TNIP1, SBF1, ATRN, ARHGEF11, SAA4, FBRS, UGT2B10, CFHR5, CYP4A11, MINK1, REXO1,
IL27, C9, FTCD, CHMP4B, C1QC, SUN2, FGB, APOA5, ABCD1, GYS2, LILRB2, MST1, FGL1, SEPTIN9, TMEM127, FGA, EPOP, MGAT1, MOGS, PLG, UGT2B7, HPR, TOLLIP, ARHGEF2, SOCS1,
CD274, CMTR1, AFM, FURIN, RAPGEF1, AMBP, ALB, PPP1R12C, DGKZ, ITIH1, EPHX1, PC, BCL3, POR, GRAMD1A, CFHR2, C8B, PIM3, SBNO2, TMEM63B, HAO1, SQOR, PAH, ACSM5, PRODH2,
PNPLA6, SCAF1, ATXN7L3, C3P1, PARP10, FCGRT, RNF19B, HELZ2, CLCN7, ORM2, AMPD3, PSAP, DHX58, APCS, GLUD1, GLYCTK, USF2, NUCB1, SIRPA, TNFRSF1B, ALDH4A1, C4BPA, PFKFB3, SPSB1, CAMTA2,
TBC1D2B, ACSL1, CYP2C9, OGFR, F11, C2, CYP2E1, ITIH3, ATF5, TDO2, GRINA, INF2, SERPINA1, MBL2, C8A, NAPA, AGXT, XAB2, PPP6R1, DOT1L, NFKB1, SLC25A47, LAMP1, C4B, C4A

Set: Sharp syndrome
